Gene set: podocyte development
Species: Homo sapiens
Database: Harmonizome dataset GO Biological Process Annotations 2023
Description: The process whose specific outcome is the progression of a glomerular visceral epithelial cell over time, from its formation to the mature structure. A glomerular visceral epithelial cell is a specialized epithelial cell that contains feet that interdigitate with the feet of other glomerular epithelial cells. (Gene Ontology, GO_0072015)
Link: http://amigo.geneontology.org/amigo/term/GO_0072015
Set type: biological process
Association: gene-biological process associations from curated gene annotations
Measurement: association by literature curation

Genes (7):
- IQGAP1 (IQ motif containing GTPase activating protein 1)
- JAG1 (jagged canonical Notch ligand 1)
- MAGI2 (membrane associated guanylate kinase, WW and PDZ domain containing 2)
- MYO1E (myosin IE)
- NPHS1 (NPHS1 adhesion molecule, nephrin)
- NPHS2 (NPHS2 stomatin family member, podocin)
- PODXL (podocalyxin like)
